Organism: Macaca mulatta
Source: Gene Ontology annotations
Aspect: cellular component
Evidence codes: IBA biological aspect of ancestor; IEA electronic annotation

Genes annotated directly (6):
- ACTR8 (actin related protein 8): part of, IBA
- INO80: part of, IEA; IBA
- INO80B: part of, IEA; IBA
- LOC114669758: part of, IBA
- NFRKB (nuclear factor related to kappaB binding protein): part of, IEA | colocalizes with, IEA
- UCHL5 (ubiquitin C-terminal hydrolase L5): part of, IEA | colocalizes with, IEA

Genes annotated directly: part of, IBA; IEA (5):
- ACTR5 (actin related protein 5)
- INO80C
- INO80E
- RUVBL1 (RuvB like AAA ATPase 1)
- TFPT (TCF3 fusion partner)

Genes annotated directly: part of, IEA (5):
- ACTL6A (actin like 6A)
- MCRS1 (microspherule protein 1)
- RUVBL2 (RuvB like AAA ATPase 2)
- INO80D
- YY1 (YY1 transcription factor)

GO term: Ino80 complex
A multisubunit protein complex that contains the Ino80p ATPase; exhibits chromatin remodeling activity.
Identifier: GO:0031011
Synonyms: INO80 chromatin remodeling complex
Parent terms: is a INO80-type complex; part of nuclear chromosome
